Set: digestive tract mesoderm development
Species: Danio rerio
Database: FishEnrichr library Phenotype GeneRIF Predicted zscore
Set type: genes predicted for the term from their co-expression with genes already linked to it

Genes (88):
wls rbm24a bmp2a hmcn2 col18a1a cyp2aa9 dusp6 fgf3 igf2bp1 nkx2.7 cers2b pes1 jam3b sox21a lama1 dld wnt5b ism1 arf1 meox1 efnb2b fzd7a dlx3b hoxd4a ephb4a
gata5 alcamb cdon flncb gfpt1 cdh2 lfng angptl2b gli2b gli2a notch1b tbx20 plod1a col4a6 vclb ephb4b lamb1a her8a cxcl12b gpc4 paics mmp15b notch3 frem1b myf5
gli1 fzd2 ackr3b gatm myh10 fbn3 nog1 krt8 mttp amotl2a sec31a smo foxc1a vangl2 wnt3a creb3l2 ybx1 adgra2 lama5 yap1 rock2a kdm6ba gata6 cdx4 tgfb3
ajuba serpinh1b akt2 meis1b meis3 net1 ptch2 cemip2 boc greb1 bms1 hoxb1a unc45b
